Organism: Danio rerio
Source: Gene Ontology annotations
Aspect: biological process
Evidence codes: IGI genetic interaction; IMP mutant phenotype

Genes annotated directly (2):
- tbx2b (T-box transcription factor 2b): acts upstream of or within, IMP PMID:27840199; IGI with tbx2b PMID:30475208; IMP PMID:30475208
- tbx2a (T-box transcription factor 2a): acts upstream of or within, IMP PMID:27840199

GO term: late distal convoluted tubule development
The process whose specific outcome is the progression of the late distal convoluted tubule over time, from its formation to the mature structure. The late distal convoluted tubule contains DCT cells and intercalated (IC) alpha and beta cells and is vasopressin-sensitive.
Identifier: GO:0072068
Parent terms: is a nephron epithelium development; part of distal convoluted tubule development
